Relations of Homo sapiens SERAC1 in MSigDB transcription factor motif sets, through Pathway Commons

SERAC1 has its expression controlled by TCF3.